Petunia x hybrida: curated Gene Ontology annotations
Source: UniProt-GOA
Evidence codes: EXP inferred from experiment; IDA direct assay; IEP expression pattern; IMP mutant phenotype; IPI physical interaction; ISS sequence or structural similarity

(E)-caffeate-CoA ligase activity (molecular function, GO:0106286)
- CNL (Trans-cinnamate:CoA ligase, peroxisomal): enables, IDA PMID:22649270
- 4CL1 (4-coumarate:CoA ligase 1): enables, IDA PMID:22649270

3-deoxy-7-phosphoheptulonate synthase activity (molecular function, GO:0003849)
- DAHP1 (Phospho-2-dehydro-3-deoxyheptonate aldolase 1, chloroplastic): enables, ISS
- DAHP2 (Phospho-2-dehydro-3-deoxyheptonate aldolase 2, chloroplastic): enables, ISS

3-phosphoshikimate 1-carboxyvinyltransferase activity (molecular function, GO:0003866)
- EPSPS (3-phosphoshikimate 1-carboxyvinyltransferase, chloroplastic): enables, EXP PMID:1939260

4-coumarate-CoA ligase activity (molecular function, GO:0016207)
- CNL: enables, IDA PMID:22649270
- 4CL1: enables, IDA PMID:22649270

ABC-type transporter activity (molecular function, GO:0140359)
- ABCG1 (ABC transporter G family member 1): enables, IMP PMID:28663500

CoA-ligase activity (molecular function, GO:0016405)
- CNL: enables, IDA PMID:22649270
- 4CL1: enables, IDA PMID:22649270

DNA-binding transcription factor activity (molecular function, GO:0003700)
- EOBII (MYB-like transcription factor EOBII): enables, IDA PMID:20543029

FAD binding (molecular function, GO:0071949)
- NIA (Nitrate reductase [NADH]): enables, ISS

L-aspartate:2-oxoglutarate transaminase activity (molecular function, GO:0004069)
- PPA-AT (Bifunctional aspartate aminotransferase and glutamate/aspartate-prephenate aminotransferase): enables, IDA PMID:21102469

L-aspartate:prephenate transaminase activity (molecular function, GO:0033853)
- PPA-AT: enables, IDA PMID:21102469

L-glutamate:prephenate transaminase activity (molecular function, GO:0033854)
- PPA-AT: enables, IDA PMID:21102469

S-adenosyl-L-methionine:benzoic acid carboxyl methyl transferase activity (molecular function, GO:0080150)
- BSMT1 (S-adenosyl-L-methionine:benzoic acid/salicylic acid carboxyl methyltransferase 1): enables, EXP PMID:14630969
- BSMT2 (S-adenosyl-L-methionine:benzoic acid/salicylic acid carboxyl methyltransferase 2): enables, EXP PMID:14630969
- BSMT3 (S-adenosyl-L-methionine:benzoic acid/salicylic acid carboxyl methyltransferase 3): enables, ISS

acetyl-CoA C-acyltransferase activity (molecular function, GO:0003988)
- KAT1 (3-ketoacyl CoA thiolase 1, peroxisomal): enables, EXP PMID:19659733

acetyl-coenzyme A:acetyl alcohol acetyltransferase activity (molecular function, GO:0102720)
- BEBT1 (Benzyl alcohol O-benzoyltransferase): enables, EXP PMID:15286288
- CFAT (Coniferyl alcohol acyltransferase): enables, EXP PMID:17241449

acyltransferase activity, transferring groups other than amino-acyl groups (molecular function, GO:0016747)
- WS1 (Medium-chain-alcohol O-fatty-acyltransferase): enables, IDA PMID:17323080

alcohol O-acyltransferase activity (molecular function, GO:0034318)
- CFAT: enables, IDA PMID:17241449

alcohol dehydrogenase (NAD+) activity (molecular function, GO:0004022)
- ADH1 (Alcohol dehydrogenase 1): enables, EXP PMID:1678286

anthocyanidin 3-glucoside rhamnosyltransferase activity (molecular function, GO:0051566)
- RT (Anthocyanidin-3-O-glucoside rhamnosyltransferase): enables, IMP PMID:8130800

arogenate dehydratase activity (molecular function, GO:0047769)
- ADT2 (Arogenate dehydratase 2): enables, IDA PMID:20215586
- ADT3 (Arogenate dehydratase 3): enables, IDA PMID:20215586
- ADT1 (Arogenate dehydratase 1): enables, IDA PMID:20215586

benzoate-CoA ligase activity (molecular function, GO:0018858)
- CNL: NOT enables, IDA PMID:22649270
- 4CL1: enables, IDA PMID:22649270

caffeoyl-CoA O-methyltransferase activity (molecular function, GO:0042409)
- CCOAOMT2 (Caffeoyl-CoA O-methyltransferase 2): enables, EXP PMID:26620524; enables, ISS
- CCOAOMT1 (Caffeoyl-CoA O-methyltransferase 1): enables, IDA PMID:26620524
- CCOAOMT3 (Caffeoyl-CoA O-methyltransferase 3): enables, EXP PMID:26620524; enables, ISS

chorismate mutase activity (molecular function, GO:0004106)
- CM1 (Chorismate mutase 1, chloroplastic): enables, IDA PMID:19811620; enables, IMP PMID:19811620
- CM2 (Chorismate mutase 2): enables, IDA PMID:19811620

cinnamoyl-CoA reductase (NADP+) activity (molecular function, GO:0016621)
- CCR1 (Cinnamoyl-CoA reductase 1): enables, IDA PMID:25217505; enables, IMP PMID:24985707; enables, ISS

fatty acid omega-hydroxylase activity (molecular function, GO:0120250)
- CYP76B9 (Lauric acid 10-hydroxylase): enables, IDA PMID:17213671

hydrolase activity (molecular function, GO:0016787)
- KAI2CA (Karrikin insensitive 2 receptor CA): enables, IDA PMID:38513014
- KAI2IA (Karrikin insensitive 2 receptor IA): enables, IDA PMID:38513014

hydrolase activity, acting on ester bonds (molecular function, GO:0016788)
- DAD2 (Probable strigolactone esterase DAD2): enables, IDA PMID:22959345

identical protein binding (molecular function, GO:0042802)
- PPA-AT: enables, IDA PMID:21102469

long-chain fatty acid omega-1 hydroxylase activity (molecular function, GO:0120319)
- CYP76B9: enables, IDA PMID:17213671

medium-chain fatty acid omega-hydroxylase activity (molecular function, GO:0140981)
- CYP76B9: enables, EXP PMID:17213671

methionine adenosyltransferase activity (molecular function, GO:0004478)
- SAM1 (S-adenosylmethionine synthase 1): enables, ISS
- SAM3 (S-adenosylmethionine synthase 3): enables, ISS
- SAM2 (S-adenosylmethionine synthase 2): enables, ISS

methyltransferase activity (molecular function, GO:0008168)
- BSMT1: enables, IDA PMID:14630969
- BSMT2: enables, IDA PMID:14630969
- BSMT3: enables, ISS

molybdenum ion binding (molecular function, GO:0030151)
- NIA: enables, ISS

oxidoreductase activity, acting on paired donors, with incorporation or reduction of molecular oxygen, NAD(P)H as one donor, and incorporation of one atom of oxygen (molecular function, GO:0016709)
- CYP86A22 (Cytochrome P450 86A22): enables, IDA PMID:19940120

phenylacetaldehyde synthase activity (molecular function, GO:1990055)
- PAAS (Phenylacetaldehyde synthase): enables, EXP PMID:16766535

phenylalanine ammonia-lyase activity (molecular function, GO:0045548)
- PAL1 (Phenylalanine ammonia-lyase 1): enables, EXP PMID:20070567

prephenate dehydratase activity (molecular function, GO:0004664)
- ADT2: enables, IDA PMID:20215586
- ADT3: enables, IDA PMID:20215586
- ADT1: NOT enables, IDA PMID:20215586

protein O-acetylglucosaminyltransferase activity (molecular function, GO:0097363)
- SPY (Probable UDP-N-acetylglucosamine--peptide N-acetylglucosaminyltransferase SPINDLY): enables, ISS

protein binding (molecular function, GO:0005515)
- fbp7 (Floral binding protein number 7): enables, IPI with UniProtKB:Q03489 PMID:12395189; enables, IPI with UniProtKB:Q9ATF2 PMID:12395189; enables, IPI with UniProtKB:Q03489 PMID:12589434
- AG1 (Floral homeotic protein AGAMOUS): enables, IPI with UniProtKB:Q03489 PMID:12589434; enables, IPI with UniProtKB:Q03489 PMID:16925602
- FBP2 (Agamous-like MADS-box protein AGL9 homolog): enables, IPI with UniProtKB:Q40882 (occurs in nucleus) PMID:11854533; enables, IPI with UniProtKB:Q43616 PMID:12395189; enables, IPI with UniProtKB:Q40882 (occurs in nucleus) PMID:12589434
- FBP24 (MADS-box protein FBP24): enables, IPI with UniProtKB:Q03489 (occurs in nucleus) PMID:16291798; enables, IPI with UniProtKB:Q40882 (occurs in nucleus) PMID:16291798; enables, IPI with UniProtKB:Q40882 (occurs in nucleus) PMID:16925602
- KAI2IA: enables, IPI with UniProtKB:I1SSI6 PMID:38513014; enables, IPI with UniProtKB:I1SSI5 PMID:38513014
- fbp11 (Floral homeotic protein AGAMOUS): enables, IPI with UniProtKB:Q03489 (occurs in nucleus) PMID:11854533; enables, IPI with UniProtKB:Q9ATF1 (occurs in nucleus) PMID:11854533; enables, IPI with UniProtKB:Q9ATF2 (occurs in nucleus) PMID:11854533
- FBP9 (MADS-box transcription factor FBP9): enables, IPI with UniProtKB:Q40882 (occurs in nucleus) PMID:11854533; enables, IPI with UniProtKB:Q40882 (occurs in nucleus) PMID:12589434
- FBP28 (MADS-box transcription factor FBP28): enables, IPI with UniProtKB:Q03489 PMID:12589434
- MAX2A (F-box protein MAX2 homolog A): enables, IPI with UniProtKB:P0DXI6 PMID:38513014
- MAX2B (F-box protein MAX2 homolog B): enables, IPI with UniProtKB:P0DXI6 PMID:38513014
- FBP5 (MADS-box transcription factor FBP5): enables, IPI with UniProtKB:Q40882 (occurs in nucleus) PMID:11854533; enables, IPI with UniProtKB:Q43616 PMID:12395189; enables, IPI with UniProtKB:Q40882 (occurs in nucleus) PMID:12589434
- CAM81 (Calmodulin-1): enables, IPI with UniProtKB:C6ZRY5 PMID:21056039
- FBP20 (MADS-box transcription factor FBP20): enables, IPI with UniProtKB:Q03489 PMID:12589434; enables, IPI with UniProtKB:Q9ATF2 PMID:12589434

pyridoxal phosphate binding (molecular function, GO:0030170)
- PPA-AT: enables, IDA PMID:21102469

sequence-specific DNA binding (molecular function, GO:0043565)
- EOBII: enables, IDA PMID:20543029

sugar transmembrane transporter activity (molecular function, GO:0051119)
- NEC1 (Bidirectional sugar transporter NEC1): enables, ISS PMID:21107422

trans-cinnamate 4-monooxygenase activity (molecular function, GO:0016710)
- C4H2 (Trans-cinnamate 4-monooxygenase C4H2): enables, ISS
- C4H1 (Trans-cinnamate 4-monooxygenase C4H1): enables, ISS

trans-cinnamate-CoA ligase activity (molecular function, GO:0106290)
- CNL: enables, IDA PMID:22649270
- 4CL1: enables, IDA PMID:22649270

trans-feruloyl-CoA synthase activity (molecular function, GO:0050563)
- 4CL1: enables, IDA PMID:22649270

transcription cis-regulatory region binding (molecular function, GO:0000976)
- ODO1 (MYB-like transcription factor ODO1): enables, IDA PMID:22345641
- EOBII: enables, IDA PMID:21585571
- EOBI (MYB-like transcription factor EOBI): enables, IDA PMID:23275577
- MYB4 (MYB-like transcription factor 4): enables, IMP PMID:21068208
- LHY (Protein LATE ELONGATED HYPOCOTYL): enables, IDA PMID:26124104

apoplast (cellular component, GO:0048046)
- SBT (Subtilisin-like protease): located in, ISS

chloroplast (cellular component, GO:0009507)
- ADT2: located in, IDA PMID:20215586
- ADT3: located in, IDA PMID:20215586
- DAHP1: located in, IDA PMID:24815009
- DAHP2: located in, IDA PMID:24815009
- ADT1: located in, IDA PMID:20215586
- CM2: NOT located in, IDA PMID:19811620

chloroplast stroma (cellular component, GO:0009570)
- CM1: located in, IDA PMID:19811620

cytoplasm (cellular component, GO:0005737)
- KAI2CA: located in, IDA PMID:38513014
- RAM1 (GRAS family protein RAM1): located in, ISS
- KAI2IA: located in, IDA PMID:38513014
- ADH1: located in, ISS
- CCR1: located in, IDA PMID:24985707
- MAX2B: located in, IDA PMID:38513014
- PAL1: located in, ISS
- KAI2IB (Karrikin insensitive 2 receptor B): located in, ISS

cytosol (cellular component, GO:0005829)
- CCOAOMT2: located in, ISS
- CCOAOMT1: located in, IDA PMID:26620524
- VPY (Protein VAPYRIN): located in, IDA PMID:20804456
- CCOAOMT3: located in, ISS
- 4CL1: located in, IDA PMID:22649270

endoplasmic reticulum membrane (cellular component, GO:0005789)
- CYP76B9: located in, ISS

extracellular region (cellular component, GO:0005576)
- SBT: located in, ISS

membrane (cellular component, GO:0016020)
- WS1: located in, IDA PMID:17323080

nucleus (cellular component, GO:0005634)
- ODO1: located in, IDA PMID:22345641
- EOBII: located in, IDA PMID:20543029
- EOBI: located in, IDA PMID:23275577
- KAI2CA: located in, IDA PMID:38513014
- RAM1: located in, ISS
- KAI2IA: located in, IDA PMID:38513014
- VPY: located in, IDA PMID:20804456
- MAX2A: located in, IDA PMID:38513014
- MAX2B: located in, IDA PMID:38513014
- KAI2IB: located in, ISS

periarbuscular membrane (cellular component, GO:0085042)
- PT4 (Low affinity inorganic phosphate transporter 4): located in, ISS

peroxisome (cellular component, GO:0005777)
- KAT1: located in, IDA PMID:19659733
- CNL: located in, IDA PMID:22649270; located in, IDA PMID:22771854

plant-type cell wall (cellular component, GO:0009505)
- EOBII: located in, IMP PMID:21464473

plasma membrane (cellular component, GO:0005886)
- ABCG1: located in, IDA PMID:22345641
- STR (ABC transporter G family member STR): located in, ISS
- VPY: located in, ISS
- STR2 (ABC transporter G family member STR2): located in, ISS
- NEC1: located in, ISS; located in, ISS PMID:21107422
- PDR1 (Pleiotropic drug resistance protein 1): located in, IDA PMID:25683808; located in, IDA PMID:27040840; located in, IDA PMID:22398443

proteasome core complex, alpha-subunit complex (cellular component, GO:0019773)
- PAC1 (Proteasome subunit alpha type-4): part of, ISS

proteasome core complex, beta-subunit complex (cellular component, GO:0019774)
- PBF1 (Proteasome subunit beta type-1): part of, ISS

acetyl-CoA metabolic process (biological process, GO:0006084)
- BEBT1: involved in, IDA PMID:15286288

anther dehiscence (biological process, GO:0009901)
- NEC1: involved in, IMP PMID:11405624

anthocyanin-containing compound biosynthetic process (biological process, GO:0009718)
- RT: involved in, IMP PMID:8130800

arbuscular mycorrhizal association (biological process, GO:0036377)
- PT4: involved in, IDA PMID:18315538
- SBT: involved in, ISS
- RAM1: involved in, IMP PMID:25971550; involved in, IMP PMID:28789611
- VPY: involved in, IMP PMID:20804456; involved in, IMP PMID:17573800

benzoyl-CoA metabolic process (biological process, GO:1901787)
- BEBT1: involved in, IDA PMID:15286288

chorismate biosynthetic process (biological process, GO:0009423)
- ODO1: involved in, IMP PMID:15805488

chorismate metabolic process (biological process, GO:0046417)
- CM1: involved in, IDA PMID:19811620
- CM2: involved in, IDA PMID:19811620

cinnamic acid metabolic process (biological process, GO:0009803)
- CNL: involved in, IDA PMID:22649270
- 4CL1: involved in, IDA PMID:22649270

circadian rhythm (biological process, GO:0007623)
- ODO1: involved in, IEP PMID:26124104
- CCOAOMT2: involved in, IEP PMID:26620524
- EPSPS: involved in, IEP PMID:26124104
- CCOAOMT1: involved in, IEP PMID:26620524
- EOBII: involved in, IEP PMID:20543029
- EOBI: involved in, IEP PMID:23275577
- IGS1 (Isoeugenol synthase 1): involved in, IEP PMID:26124104
- BEBT1: involved in, IEP PMID:15286288
- CNL: involved in, IEP PMID:22649270
- CFAT: involved in, IEP PMID:17241449; involved in, IEP PMID:26124104
- CCOAOMT3: involved in, IEP PMID:26620524
- ADT1: involved in, IEP PMID:26124104
- 4CL1: involved in, IEP PMID:22649270
- CCR1: involved in, IEP PMID:24985707
- PAL1: involved in, IEP PMID:26124104
- LHY: involved in, IEP PMID:26124104

detection of phosphate ion (biological process, GO:0010247)
- VPY: involved in, IEP PMID:21143680

ferulate metabolic process (biological process, GO:0033494)
- CNL: NOT involved in, IDA PMID:22649270
- 4CL1: involved in, IDA PMID:22649270

floral organ senescence (biological process, GO:0080187)
- PT1 (Low affinity inorganic phosphate transporter 1): involved in, IEP PMID:19380421
- EOBII: involved in, IMP PMID:21464473

green leaf volatile biosynthetic process (biological process, GO:0010597)
- ODO1: involved in, IDA PMID:21585571; involved in, IMP PMID:15805488
- CCOAOMT2: involved in, ISS
- EPSPS: involved in, IDA PMID:15805488
- KAT1: involved in, IMP PMID:19659733
- CM1: involved in, IMP PMID:19811620
- CCOAOMT1: involved in, IMP PMID:26620524
- ABCG1: involved in, IDA PMID:22345641; involved in, IMP PMID:28663500
- DAHP1: involved in, IMP PMID:24815009
- EOBII: involved in, IDA PMID:21585571; involved in, IMP PMID:20543029
- EOBI: involved in, IMP PMID:23275577
- DAHP2: NOT involved in, IMP PMID:24815009
- BEBT1: involved in, IDA PMID:15286288
- CNL: involved in, IMP PMID:22649270; involved in, IMP PMID:22771854
- CFAT: involved in, IMP PMID:17241449
- 4CL1: NOT involved in, IMP PMID:22649270
- CCR1: involved in, IMP PMID:24985707
- MYB4: involved in, IMP PMID:21068208
- LHY: involved in, IMP PMID:26124104

hormone transport (biological process, GO:0009914)
- PDR1: involved in, IMP PMID:22398443

lauric acid metabolic process (biological process, GO:0048252)
- CYP76B9: involved in, IDA PMID:17213671

lignin biosynthetic process (biological process, GO:0009809)
- CCR1: involved in, IMP PMID:24985707

lipid metabolic process (biological process, GO:0006629)
- WS1: involved in, IDA PMID:17323080

long-chain fatty-acyl-CoA metabolic process (biological process, GO:0035336)
- CYP86A22: involved in, IDA PMID:19940120

negative regulation of DNA-templated transcription (biological process, GO:0045892)
- MYB4: involved in, IMP PMID:21068208
- LHY: involved in, IMP PMID:26124104

obsolete aromatic amino acid biosynthetic process, prephenate pathway (biological process, GO:0009095)
- PPA-AT: involved in, IDA PMID:21102469

omega-hydroxylase P450 pathway (biological process, GO:0097267)
- CYP76B9: involved in, IDA PMID:17213671

phenylpropanoid biosynthetic process (biological process, GO:0009699)
- CFAT: involved in, IMP PMID:17241449
- CCR1: involved in, IDA PMID:25217505; involved in, IMP PMID:24985707

phenylpropanoid metabolic process (biological process, GO:0009698)
- CCOAOMT2: involved in, ISS
- CCOAOMT1: involved in, IDA PMID:26620524
- CNL: involved in, IDA PMID:22649270
- CCOAOMT3: involved in, ISS
- 4CL1: involved in, IDA PMID:22649270

phosphate ion transport (biological process, GO:0006817)
- PT4: involved in, IDA PMID:18315538

phytoalexin biosynthetic process (biological process, GO:0052315)
- CNL: involved in, IDA PMID:22649270
- 4CL1: involved in, IDA PMID:22649270

pollen development (biological process, GO:0009555)
- NEC1: involved in, IMP PMID:11405624

pollination (biological process, GO:0009856)
- BSMT1: involved in, IDA PMID:14630969
- BSMT2: involved in, IDA PMID:14630969
- BSMT3: involved in, ISS

positive regulation of DNA-templated transcription (biological process, GO:0045893)
- EOBI: involved in, IDA PMID:23275577

regulation of DNA-templated transcription (biological process, GO:0006355)
- ODO1: involved in, IMP PMID:22345641; involved in, IMP PMID:15805488
- EOBII: involved in, IDA PMID:21585571; involved in, IMP PMID:21464473; involved in, IMP PMID:20543029
- RAM1: involved in, IMP PMID:25971550; involved in, IMP PMID:28789611

regulation of anthocyanin biosynthetic process (biological process, GO:0031540)
- ODO1: NOT involved in, IMP PMID:15805488

regulation of cell wall organization or biogenesis (biological process, GO:1903338)
- EOBII: involved in, IMP PMID:21464473

regulation of circadian rhythm (biological process, GO:0042752)
- LHY: involved in, IMP PMID:26124104

regulation of flower development (biological process, GO:0009909)
- EOBII: involved in, IMP PMID:21464473

regulation of gene expression (biological process, GO:0010468)
- ODO1: involved in, IMP PMID:22345641; involved in, IMP PMID:15805488
- EOBII: involved in, IDA PMID:21585571

regulation of phenylpropanoid metabolic process (biological process, GO:2000762)
- EOBII: involved in, IMP PMID:21464473; involved in, IMP PMID:20543029
- EOBI: involved in, IMP PMID:23275577

regulation of root development (biological process, GO:2000280)
- CYP76B9: involved in, IDA PMID:17213671

regulation of secondary shoot formation (biological process, GO:2000032)
- PDR1: involved in, IMP PMID:22398443

response to ethylene (biological process, GO:0009723)
- PT1: involved in, IEP PMID:19380421
- BSMT1: involved in, IEP PMID:14630969
- BSMT2: involved in, IEP PMID:14630969
- CNL: involved in, IEP PMID:22771854
- CFAT: involved in, IEP PMID:17241449

response to strigolactone (biological process, GO:1902347)
- KAI2IA: involved in, IDA PMID:38513014; involved in, IMP PMID:38513014

response to symbiotic fungus (biological process, GO:0009610)
- PT5 (Low affinity inorganic phosphate transporter 5): involved in, IEP PMID:25971550; involved in, IEP PMID:18315538
- PT4: involved in, IEP PMID:25971550; involved in, IEP PMID:18315538; involved in, IDA PMID:18315538
- PT1: NOT involved in, IEP PMID:18315538
- STR: involved in, IEP PMID:25971550
- PT3 (Low affinity inorganic phosphate transporter 3): involved in, IEP PMID:18315538
- SBT: involved in, IEP PMID:25971550
- RAM1: involved in, IEP PMID:25971550; involved in, IMP PMID:28789611
- VPY: involved in, IEP PMID:25971550
- STR2: involved in, IEP PMID:25971550
- PT2 (Low affinity inorganic phosphate transporter 2): involved in, IEP PMID:18315538
- RAM2 (Glycerol-3-phosphate acyltransferase RAM2): involved in, IEP PMID:25971550
- BCP (Blue copper protein): involved in, IEP PMID:25971550

secondary shoot formation (biological process, GO:0010223)
- DAD2: involved in, IMP PMID:22959345

shikimate metabolic process (biological process, GO:0019632)
- EOBI: involved in, IMP PMID:23275577

strigolactone biosynthetic process (biological process, GO:1901601)
- DAD2: involved in, IDA PMID:22959345

transmembrane transport (biological process, GO:0055085)
- ABCG1: involved in, IMP PMID:28663500

wax biosynthetic process (biological process, GO:0010025)
- WS1: involved in, IDA PMID:17323080
